Gefitinib Action Pathway
Mus musculus, SMPDB, Enrichment Map gene sets

Identifier: SMP0000473
Note: members projected from human orthologs

Genes (1):
- Egfr (epidermal growth factor receptor)
